Highly expressed in Centrocyte
Rattus norvegicus, miEAA, Cellular miRNAome Highly expressed mature

microRNAs (7):
rno-let-7c-5p, rno-let-7f-5p, rno-let-7g-5p, rno-miR-103-3p, rno-miR-140-3p, rno-miR-25-3p, rno-miR-423-5p
